GO term: alanine-tRNA ligase activity
Species: Aspergillus nidulans FGSC A4
Database: Gene Ontology annotations
Description: Catalysis of the reaction: ATP + L-alanine + tRNA(Ala) = AMP + diphosphate + L-alanyl-tRNA(Ala).
Identifier: GO:0004813
Synonyms: alanyl-tRNA synthetase activity
Parent terms: is a aminoacyl-tRNA ligase activity
Aspect: molecular function
Evidence codes: IBA biological aspect of ancestor; IEA electronic annotation

Genes annotated directly (1):
- ala1: enables, IBA; IEA
